Organism: Danio rerio
Source: FishEnrichr library GO Cellular Component 2018
Set type: genes annotated to a Gene Ontology cellular component

Genes (75):
copg2, lman2, rab1ab, rab40b, man1a2, arfip2a, lman1, blzf1, rab1ba, b3gat1b, cux2a, rab33a, atp2c1, scamp5b, scamp2, rab40c, cux1a, man2a1, sec23a, rab35b, rab42a, hpda, gnptab, b3gat3, gosr1,
rab1aa, cux2b, rab31, rgp1, b3gat1a, cux1b, lman2lb, glg1a, rab43, scamp1, sec22bb, LOC100330257, scamp3, rab42b, scamp4, si:dkey-16l2, asah2, zgc:162255, rab39bb, rab30, golga2, rab12, rab1bb, si:dkey-34d22, b3gat2,
rab33ba, scamp2l, man2a2, hpdb, arfip2b, zgc:171927, arfip1, rnf175, rab39ba, stx5al, pgap2, pick1, golga5, naa60, rnf121, rab35a, zgc:101559, hace1, rhbdf1a, glg1b, scamp5a, si:ch73-390b10, man1a1, sec22ba, stx5a

Set: Golgi membrane (GO:0000139)
